# HOOK2

Organism: Homo sapiens
Source: miEAA, NPInter mature

microRNAs (7):
- hsa-miR-145-3p
- hsa-miR-149-3p
- hsa-miR-205-5p
- hsa-miR-223-3p
- hsa-miR-376c-3p
- hsa-miR-5195-3p
- hsa-miR-665
